# arsenite transport

Organism: Pseudomonas aeruginosa PAO1
Source: Gene Ontology annotations
Aspect: biological process
Evidence codes: IBA biological aspect of ancestor; IEA electronic annotation

The directed movement of arsenite into, out of or within a cell, or between cells, by means of some agent such as a transporter or pore.

Genes annotated directly (1):
- arsB (arsenite-antimonite efflux pump ArsB): involved in, IEA; IBA

Identifier: GO:0015700
Parent terms: is a transport
